dna-dependent dna replication
Homo sapiens, Harmonizome dataset GO Biological Process Annotations 2015

A DNA replication process that uses parental DNA as a template for the DNA-dependent DNA polymerases that synthesize the new strands. (Gene Ontology, GO_0006261)

Link: http://amigo.geneontology.org/amigo/term/GO:0006261
Set type: biological process

Genes (29):
BAZ1A, CDK2AP1, DNA2, DNAJA3, MCMBP, MGME1, NEXMIF, ORC6, PNKP, POLB, POLE2, POLG, POLG2, POLN, POLQ, PRIMPOL, REV3L, RFC1, RFC2, RFC5, RNASEH1, RPA1, RPAIN, RRM2B, SLC25A33,
TEFM, TFAM, TK2, TWNK
